Organism: Homo sapiens
Source: miEAA, miRPathDB GO Biological process mature

microRNAs (22):
- hsa-miR-126-3p
- hsa-miR-487a-3p
- hsa-miR-135a-5p
- hsa-miR-29a-3p
- hsa-miR-200c-3p
- hsa-miR-29c-3p
- hsa-miR-6836-5p
- hsa-miR-200b-3p
- hsa-miR-21-5p
- hsa-miR-1-3p
- hsa-miR-6132
- hsa-miR-33a-5p
- hsa-miR-2467-5p
- hsa-miR-204-5p
- hsa-miR-34a-5p
- hsa-miR-33b-5p
- hsa-miR-200a-3p
- hsa-miR-19a-3p
- hsa-miR-429
- hsa-miR-29b-3p
- hsa-miR-486-3p
- hsa-miR-218-5p

microRNA set: regulation of cell morphogenesis
